# MYPOP (Myb related transcription factor, partner of profilin)

Organism: Homo sapiens
Source: ChEA3 tissue library, heart
Content: genes co-expressed with the factor in samples of this tissue

Co-expressed genes (300):
ZNF524, TUSC2, MAP1LC3A, CPTP, BCL7B, CUEDC1, MAF1, TMEM109, TESK1, TST, MRPS24, INPP5K, ECHS1, LSM10, PHETA1, EMC6, SMIM29, NR1H2, RHOD, LAMTOR1, MRPL24, SURF1, RPS19BP1, ZNF865, FAM234A,
HAX1, MRPL34, SPATA2, MRM1, BORCS6, PPP1R11, CCND3, SPR, POLR2J, GAS2L1, SLX9, CIAO2B, MRPL38, ARL8A, SPRYD3, AGPAT2, TOLLIP, ZER1, SLC25A28, CDIPT, AURKAIP1, TMEM203, FAM174A, VPS4A, CDK2AP2,
C6orf136, MRPS12, MRPL12, BTBD6, AIP, TMEM205, PNPLA2, ZNF358, CTSD, ACOT8, SLC35A4, FASTK, GSK3A, ZFYVE19, ZNF768, FBXW5, URM1, RSAD1, PWWP2B, MSRA, NENF, UBTD1, SSNA1, F8A1, SIGIRR,
FIZ1, C11orf68, RNF208, PRR14, UBL4A, GNA11, RABGGTA, PAM16, VAMP2, PEF1, ITPK1, SLC66A2, HDAC11, NDUFB7, MRPL41, SLC61A1, FBXL15, PHF1, CCDC107, ABHD14A, SERPINB6, PRADC1, RHOG, IQSEC2, AIFM2,
MRPS18A, ATG4D, RPP25L, CLPP, COX4I1, MZT2B, IKBKG, GPR137, DCXR, COPS7A, TWF2, COMTD1, BCS1L, BSG, EIF4EBP3, DOHH, MCAT, COX6A2, MARCHF2, MSRB2, PREB, CHCHD10, SDHAF1, BCL2L2, MLX,
RPSAP70, MAP3K10, NDUFA13, DCTN3, NDUFA8, NDUFAF8, FAM50B, CENPB, PEBP1, WDR83OS, CISD3, TNFSF12, MRPL54, GLRX2, SLC39A3, NAXE, PIGT, SERP2, CHADL, TMEM120A, NDUFB10, SOD1, INAFM1, TBC1D17, NINJ1,
FBXW4, USF2, CLTB, TMEM127, HINT2, HPCAL1, CHCHD2, POMGNT2, VSIR, MIGA2, CHMP7, UBL7, SNPH, DTNBP1, CIB1, PCBD1, BRI3, COX5A, CMC4, HSPB6, CYSTM1, GTF3A, FAM89B, ATP5MC1, NATD1,
LGALS3BP, TSSC4, GLI4, BCKDK, NDUFS8, TREX1, NDUFB2, DGCR6L, DYNLL2, COX14, PPP1R13L, NHERF2, IPO13, ZFTRAF1, PARP10, UQCC4, FLOT1, ATP5F1D, MRPL40, CAPNS1, GADD45GIP1, DYNLRB1, ACADS, WRAP73, UBE2B,
AKT1S1, TPRA1, SDR39U1, DDA1, DMAC2, C16orf86, MRPL43, CDR2L, TNIP1, CRELD1, IFRD2, ZNF541, B3GALT4, CTU2, MIEN1, PTGES2, CYB5R3, CST3, THEM6, GTPBP6, WFS1, MARCHF9, LYSMD2, TLE5, LIN7B,
FAM3A, CD151, CCM2, S100A1, CDC37, CCDC106, MRPS11, JOSD2, ABTB1, SLC6A8, PTGDS, IDH3G, RXRB, NDUFB11, KRT10, GCAT, EEFSEC, ATP6V0B, FXR2, CLPTM1, SMIM20, TBC1D25, CHCHD4, BCAT2, ABHD8,
NDUFA11, SLC25A11, CD320, MACROD1, NAA38, SLC27A4, NDUFAF2, NAA10, SMPD2, SIRT2, MUL1, GRPEL1, ERCC1, NPDC1, TOM1, C19orf53, METTL26, TMEM204, DBI, SIRT6, CYC1, SOX18, SNAPIN, GPC1, DNAJC30,
SNX3, PORCN, RNF167, DBNDD2, AUP1, FBRSL1, HRAS, NDUFS3, NFS1, UXT, SYNPO, LMAN2L, TTC1, THAP4, SYPL1, VEGFB, SLC2A4RG, NDUFB8, ECSIT, WDR45, ESRRA, RILP, SYVN1, ECH1, MRPL16
